GO term: regulation of retrograde vesicle-mediated transport, Golgi to ER
Species: Xenopus tropicalis
Database: Gene Ontology annotations
Description: Any process that modulates the frequency, rate or extent of retrograde vesicle-mediated transport, Golgi to ER.
Identifier: GO:2000156
Synonyms: regulation of cis-Golgi to rough endoplasmic reticulum transport; regulation of cis-Golgi to rough endoplasmic reticulum vesicle-mediated transport; regulation of cis-Golgi to rough ER transport; regulation of cis-Golgi to rough ER vesicle-mediated transport; regulation of retrograde (Golgi to ER) transport; regulation of retrograde transport, Golgi to endoplasmic reticulum
Parent terms: is a regulation of vesicle-mediated transport
Regulates: regulates retrograde vesicle-mediated transport, Golgi to endoplasmic reticulum
Aspect: biological process
Evidence codes: IBA biological aspect of ancestor

Genes annotated directly (1):
- bet1l (Bet1 golgi vesicular membrane trafficking protein like): involved in, IBA
